# PMC3248195__F1

Organism: Homo sapiens
Source: Harmonizome dataset PFOCR Pathway Figure Associations 2023
Set type: pathway

Elevated PI3K signaling drives multiple Breast Cancer subtypes (Pathway Figure Optical Character Recognition, )

Genes (12):
INPP4B AKT1 TSC1 AKT2 IRS2 PTEN BAD GAB1 MET IGFBP3 TSC2 IGF1R

Study: PMC3248195
Link: https://pfocr.wikipathways.org/figures/PMC3248195__F1.html
